Organism: Homo sapiens
Source: Enrichr library Rummagene signatures
Set type: gene sets mined from supplementary tables of open-access papers
Resource: https://rummagene.com/

Labelled down (44):
SET, MPHOSPH10, HMGA1, PLCH1, NUP214, CTR9, NUFIP2, NFXL1, SETSIP, NEDD1, RAD18, PHF8, PABIR2, SP100, SRSF7, DNTTIP2, OSBPL11, IWS1, JPT1, MTDH, TOP2A, EPB41L2, NONO, SUMO1, RPTOR,
SON, PRP4K, NUCLEOLIN, ATXN2L, NOC2L, RANBP2, WDR44, RPL14, NOP56, SNAP23, EP300, APC, ELAVL1, TP53BP1, CCNL1, ZNF106, PKN1, SEPTIN6, XRCC1

Set: PMC6328551-41467 2018 8004 MOESM4 ESM.xlsx-Function-Down Regulated Orange Dots In Fig 2C
Study: PMC6328551
